Set: POU2F1 (human)
Species: Homo sapiens
Database: Enrichr library TRANSFAC and JASPAR PWMs
Set type: genes with a predicted binding motif of a transcription factor near the promoter
Resource: http://jaspar.genereg.net/html/DOWNLOAD/

Genes (1399):
MARCHF1, A2ML1, AAK1, ABCA12, ABCB5, ABCB6, ABHD17B, ABTB2, ABTB3, ACACA, ACBD4, ACKR4, ACSBG1, ACSL3, ACTN1, ACVR1C, ACYP1, ACYP2, ADAD1, ADAP2, ADGRF1, ADGRV1, ADH6, ADHFE1, ADNP2,
ADORA1, ADPRH, ADTRP, AFAP1L2, AHCY, AIMP2, AKAP13, AKAP19, AKAP7, AKR1C1, AKR1C2, AKT3, ALCAM, ALDH1A1, ALDH2, ALK, ALKBH3, ALMS1, ALS2, ALX4, AMACR, AMER1, AMMECR1, AMPD2, ANK2,
ANKRD13A, ANKRD34B, ANKRD35, ANKRD55, ANO7, ANXA3, AOC1, AOX1, AP1AR, AP1G1, AP5Z1, APAF1, APOA4, APOBEC1, APOBEC3H, APOL1, APOL2, APOL3, ARHGAP21, ARHGAP32, ARHGAP40, ARHGEF11, ARHGEF19, ARHGEF25, ARHGEF26,
ARHGEF38, ARHGEF7, ARL13B, ARL14EP, ARL5A, ARMC6, ARMCX5, ARRDC3, ARSA, ART5, AS3MT, ASB15, ASB4, ASB9, ASCC1, ASCC3, ASPH, ASXL3, ATF7, ATF7IP, ATP10B, ATP2A2, ATP2B1, ATP5MK, ATP6V0A1,
ATP6V1C2, ATXN3, ATXN7, AVEN, AZGP1, B3GALNT1, B4GALT3, BAAT, BAG5, BANF1, BANP, BBS7, BCAR3, BCL2A1, BCO2, BCR, BEX2, BICD2, BLCAP, BLM, BLNK, BLOC1S5, BLZF1, BMP5, BPIFB2,
BPNT2, BRD8, BSPRY, BTBD7, BTBD8, BTN3A2, C10orf120, C14orf39, C15orf32, C16orf46, C1ORF15-NBL1, C1orf87, C1QL1, C1QTNF6, C2orf15, C4BPB, C6, C9orf57, CA5B, CAAP1, CABYR, CACNB4, CACNG3, CADM1, CAGE1,
CALCA, CALCR, CALR3, CAPN7, CAPNS2, CASD1, CASP10, CASP4, CASP5, CATSPERG, CBFA2T3, CBLIF, CCDC102B, CCDC107, CCDC116, CCDC158, CCDC159, CCDC178, CCDC28A, CCDC69, CCDC81, CCDC90B, CCDC97, CCL1, CCL19,
CCN1, CCNB3, CCND1, CCNG2, CCNI, CCR6, CD109, CD180, CD209, CD226, CD300LB, CD3D, CD3G, CD53, CDC14B, CDC16, CDC25B, CDC42BPB, CDC6, CDCA4, CDCA7, CDCA7L, CDH7, CDK14, CDK16,
CDK17, CDK5RAP2, CDR2L, CDYL2, CELA2A, CELF2, CELF6, CENPF, CEP112, CEP135, CEP162, CEP70, CEP83, CERKL, CES1, CFAP58, CGA, CHMP7, CHURC1, CHURC1-FNTB, CIC, CLCA4, CLDN14, CLEC12A, CLEC1A,
CLIC2, CLN6, CLOCK, CLTB, CLVS2, CNBD2, CNEP1R1, CNGA2, CNIH1, CNR2, CNRIP1, CNTN3, CNTNAP2, COG6, COL19A1, COL25A1, COL4A3, COL9A1, COMMD3, COMMD3-BMI1, COPA, CORIN, COX17, COX7A2, CP,
CPN1, CPS1, CPSF6, CR1, CRADD, CRB1, CREG2, CRISP1, CRNKL1, CRYZL1, CST1, CST7, CTNNA3, CTNNBIP1, CTSS, CTTN, CXCL14, CXCL6, CXorf66, CXXC4, CYP11B1, CYP1A2, CYP2C18, CYP3A5, CYP4A11,
CYP4A22, DAB2, DACH2, DAG1, DAPL1, DBNL, DBX2, DCAF12L1, DCAF16, DCBLD1, DCLK3, DCSTAMP, DCTD, DDAH1, DDX1, DDX10, DDX18, DDX54, DDX59, DEFB126, DEFB4A, DENND1A, DGUOK, DHCR24, DHX29,
DHX40, DISC1, DLC1, DLG1, DLG2, DLG3, DLGAP2, DLGAP4, DLK1, DLST, DMBX1, DMD, DMRTA1, DNAH17, DNAH5, DNAI2, DNAJB13, DNM1, DNTT, DOCK2, DOK4, DOK6, DPH6, DPYSL3, DSE,
DSP, DSTYK, DTNA, DTX3L, DUSP19, DUSP21, DYNLL1, E2F3, E2F6, EBF2, ECI1, ECT2, EDNRB, EDRF1, EFCAB5, EGLN2, EGLN3, EHF, EIF4ENIF1, ELAPOR2, ELF1, ELMO1, ELOA2, ELP3, EMILIN2,
EML4, ENDOU, ENPP1, EPG5, EPHA1, ERGIC3, ERICH6B, ERVFRD-1, ESPNL, ESR1, ETAA1, ETFB, ETFRF1, EVA1B, EVI2B, EXD2, EXO1, F5, FAAH2, FAHD2A, FAHD2B, FAM117A, FAM135A, FAM13A, FAM149B1,
FAM169BP, FAM177B, FAM181A, FAM194C, FAM204A, FAM43B, FAM47E, FAM78B, FANCI, FAR2, FASTKD3, FAT3, FAXC, FBXL4, FBXO11, FBXO16, FBXO24, FBXO4, FBXO9, FBXW11, FBXW7, FCAMR, FCHSD1, FCRL1, FCRLA,
FFAR3, FGD5, FGF1, FGF20, FGF23, FGFR2, FH, FMO4, FMOD, FOXO3, FRAT2, FREM1, FREM2, FRMD1, FTHL17, FTMT, FUBP1, FUT8, FUT9, FXR1, FYRD1, FYTTD1, FZD2, GAB2, GABRA1,
GABRA5, GABRB3, GABRR1, GADD45A, GALK2, GALNT1, GARNL3, GARRE1, GAS7, GAS8-AS1, GATB, GBA1, GCNT2, GDAP1L1, GDPD1, GEN1, GET1, GFI1B, GIMAP2, GIMAP5, GJB2, GJD4, GLCE, GLIPR2, GNAI1,
GNAT2, GOLGA3, GOLGA7, GOLT1A, GOSR2, GPC5, GPCPD1, GPR107, GPR157, GPR75, GPR75-ASB3, GPR84, GREM2, GRIN3A, GRIP1, GRIPAP1, GRM5, GRPR, GSDMD, GSTA1, GSTA2, GSTCD, GTF2H4, GZMA, H1-5,
H2AC1, H2AC11, H2AC16, H2AC17, H2AC6, H2BC12, H2BC17, H2BC18, H2BC21, H2BC8, H3-3B, H3C4, HABP2, HADHA, HBG1, HBG2, HDAC8, HDAC9, HELQ, HEMK2, HEPACAM2, HERC3, HES6, HFE, HIPK1,
HIVEP3, HLA-DMB, HMGA1, HMGXB4, HMHB1, HNRNPH2, HORMAD2, HOXC4, HOXC8, HOXD8, HPGDS, HPSE, HS3ST3B1, HS6ST2, HSCB, HSD17B11, HSD17B6, HSD3B7, HSF2, HSFY1, HSFY2, HTN3, HTR3B, HTR3E, HTR4,
HYI, IBSP, ID2, ID4, IDE, IDH3G, IDO2, IFIT1, IFIT1B, IFNA10, IFNA17, IFNA21, IFNA4, IFNA7, IFNB1, IFNK, IFNW1, IFRD1, IFT38, IGSF21, IGSF5, IKBIP, IL12A, IL15, IL1B,
IL1RAP, IL20RB, IL22, IL25, IL37, IL4R, IL5, IL6, ILDR1, IMPG2, INSIG2, INSYN2B, INTS12, INTS6, INTS6L, IPO5, IQSEC2, IRAG2, IRF3, ISG15, ISG20, ISYNA1, ITGA1, ITGA11, ITGA9,
ITGAL, ITGAV, ITGB1BP1, ITPR3, ITPRIP, ITSN1, IVL, JKAMP, JMJD1C, JRK, KAAG1, KAZN, KBTBD12, KBTBD7, KCNE1, KCNE3, KCNE4, KCNH5, KCNIP4, KCNJ16, KCNK3, KCNN2, KCNN3, KCNQ1, KCTD12,
KDM3A, KHDC3L, KIAA0319, KIAA0753, KIF25, KISS1R, KLC2, KLF10, KLHL13, KLHL27, KLHL28, KLHL8, KLK13, KLRC1, KLRC2, KLRC3, KLRC4, KLRD1, KLRF1, KNG1, KPNA4, KRABD4, KRT12, KRT222, KRT7,
KRT84, KRTAP1-3, KRTAP1-5, KRTAP10-8, KRTAP13-1, KRTAP22-2, KRTAP25-1, KRTAP26-1, KRTAP3-1, KRTAP4-11, KRTAP4-8, KRTAP5-5, KRTAP6-3, KRTAP7-1, KRTAP9-3, KRTAP9-4, KRTAP9-9, KYNU, L3MBTL4, LACC1, LAIR1, LAMC1, LAMP5, LAP3, LCOR,
LDB2, LDHC, LEFTY2, LEMD1, LENG9, LGALS13, LGALS14, LGALS16, LGALS9B, LGALS9C, LGR4, LHFPL7, LILRA1, LILRB1, LIMA1, LIN7A, LINC01587, LINC02915, LINGO2, LIPF, LMAN2L, LMO3, LOC100500938, LOC642597, LOC644538,
LPXN, LRGUK, LRRC10, LRRCC1, LRRTM4, LSM4, LURAP1L, LUZP2, LY86, LYN, LYPLA2, LYRM7, LYSMD2, LYSMD4, LYZL1, MAB21L1, MACIR, MACROD2, MAG, MAGEB16, MAGEC2, MANEA, MAP1A, MAP2, MAP2K5,
MAPT, MBNL3, MBOAT1, MCEMP1, MCF2, MCTS1, MCUR1, ME3, MED12, MED16, MEF2A, MEF2B, MEF2C, MEMO1, MESP1, MEST, MFGE8, MFN2, MGAM, MGAT4A, MGAT5B, MICOS10, MID1, MID2, MIER3,
MINDY1, MIS18BP1, MISO1, MLF1, MMD2, MMP15, MMP20, MMP7, MOB3B, MOB4, MORC4, MPDU1, MRO, MRPL13, MRPL17, MRPL30, MRPL39, MRPL46, MRPL57, MRPS18A, MRPS27, MRS2, MSANTD2, MSH6, MSRB2,
MTA3, MTFR1, MTHFS, MTM1, MTNR1B, MTRNR2L6, MTRNR2L7, MTUS2, MTX3, MUC20, MUC7, MYH7B, MYH8, MYLK, MYLK3, MYO16, MYO18A, MYO19, MYO3B, MYOCD, MYT1L, NAA38, NAALADL2, NACA2, NAPEPLD,
NBAS, NBN, NCALD, NCOA1, NCR3, NDUFA9, NDUFC1, NEBL, NEDD4, NEDD4L, NEFL, NEMF, NET1, NETO1, NEUROD6, NEXMIF, NFE2, NFIA, NFIB, NGLY1, NHLH1, NHSL1, NKAIN1, NKD1, NLGN4Y,
NLRP8, NMBR, NOL9, NOMO1, NOMO2, NOMO3, NOS1AP, NOTO, NOX1, NPEPL1, NPHP4, NPRL3, NR1I3, NR2C1, NR4A1, NRAS, NRG3, NRIP1, NRSN1, NRTN, NRXN1, NSMCE2, NT5C, NT5C3A, NUDCD3,
NUTM2G, NXF2, NXF2B, NXPE3, NXT2, OCM, ODAD4, ODAPH, OGDHL, OGFOD1, OLFML3, OPA3, OPTC, OR51Q1, OR52B4, OR52D1, OR5B12, OSBPL3, OTC, OTOA, OTX2, OVOL2, OXR1, P2RY12, P2RY14,
PABIR3, PADI2, PAH, PAQR4, PARP11, PARP15, PARP16, PARP2, PARS2, PATE4, PATZ1, PCBD1, PCBD2, PCDH11X, PCDH11Y, PCDH8, PCDHA12, PCDHB10, PCDHB13, PCDHGA2, PCMTD2, PCNA, PCYT1B, PDE2A, PDE4D,
PDHX, PDZK1, PEG3, PELO, PEX6, PFKFB4, PGBD2, PGK1, PGK2, PHACTR1, PHC2, PHC3, PHF6, PHIP, PHLDB2, PHTF2, PI4KB, PICK1, PIGT, PIKFYVE, PIM2, PIP, PIRT, PITPNM2, PITX2,
PIWIL4, PKD1L1-AS1, PKHD1L1, PLA2G4D, PLA2G7, PLAC4, PLCZ1, PLD3, PLEKHG2, PLEKHG7, PLEKHH1, PLSCR4, PM20D2, PMCH, PMFBP1, POC1B, POC1B-GALNT4, POC5, POFUT3, POLM, POLR3B, POMGNT2, PORCN, POU2F1, POU3F4,
PPP1CC, PPP1R12B, PPP1R9A, PPP2R3A, PPP2R5E, PPP3CC, PRDM1, PRDM2, PRDX5, PRICKLE1, PRKAB2, PRKG2, PRKX, PRMT9, PRNP, PROS1, PRPH2, PRRC2A, PRRG1, PRUNE1, PSD4, PSMA1, PSMC2, PSMG4, PSPC1,
PTBP2, PTCH2, PTGER3, PTPN2, PTPN4, PTPRD, PUM3, PYDC1, PYGB, QTMAN, RAB18, RAB40AL, RAB4B, RAB7A, RABL2A, RABL2B, RAD18, RAF1, RAG2, RANGRF, RARRES2, RARS1, RASSF10, RASSF5, RASSF8,
RBAK, RBFA, RBFOX2, RBM11, RBM19, RBM24, RBM41, RBM47, RDH5, REC114, REEP3, REL, RERGL, RFPL2, RFXAP, RGL1, RGS1, RGS2, RGS21, RGS8, RHOBTB2, RIDA, RIGI, RIMS1, RIPK3,
RMND1, RNF144B, RNF146, RNF24, RNF43, ROBO1, ROGDI, ROPN1L, ROR2, ROS1, RPAP2, RPGRIP1L, RPL11, RPL28, RPL34, RPL39L, RPRD1A, RPS12, RPS6, RRAGA, RRAS, RSPO1, RSRC2, RTN1, RTP3,
RTTN, RUVBL1, S100A10, S100A7, S100A7A, S100A8, SACK1G, SASS6, SAT2, SBF2, SCAF1, SCAND1, SCAND3, SCFD1, SCG2, SCHIP1, SCN1A, SCN3A, SCOC, SEC22A, SEC31A, SECISBP2L, SELL, SEM1, SEMA3C,
SEMA4A, SENP8, SEPHS1, SERINC4, SERPINA11, SERPINB6, SERPINE3, SERTAD4, SESN3, SETD4, SF3B5, SFI1, SFMBT1, SGCG, SGMS2, SH2D1B, SH3BGR, SH3BGRL, SH3GL3, SHBG, SHCBP1, SHOX2, SIAH1, SIAH3, SIGLECL1,
SIMC1, SINHCAF, SKA2, SKIC2, SKIL, SLA2, SLAMF6, SLAMF7, SLC10A2, SLC12A8, SLC14A1, SLC16A10, SLC16A6, SLC17A4, SLC19A4P, SLC1A2, SLC22A10, SLC22A4, SLC22A5, SLC22A6, SLC24A5, SLC26A4, SLC29A1, SLC35F6, SLC35G5,
SLC36A4, SLC37A1, SLC38A4, SLC39A13, SLC39A6, SLC44A5, SLC7A2, SLC9A4, SLCO1B1, SLITRK2, SLITRK4, SMAD2, SMAD3, SMAGP, SMARCB1, SMIM19, SMNDC1, SMOX, SMPDL3A, SMUG1, SNRNP48, SNRPN, SNURF, SNX18, SOBP,
SORBS2, SOX5, SP110, SP140, SPAG11A, SPARCL1, SPATA19, SPATS1, SPCS3, SPDYA, SPDYE3, SPIN2A, SPIN3, SPINT1, SPMIP8, SPOCK1, SPP2, SPRR2A, SPRR2B, SPRR2D, SPRR2E, SPRR2F, SPRR4, SREBF2, SRPRB,
SRSF10, SRSF7, STAG3L4, STARD10, STARD5, STAT5B, STEAP4, STK31, STRN, STX12, STX7, SUB1, SUCNR1, SULT1A4, SUPT20H, SUSD6, SYCN, SYK, SYNPR, SYTL2, SYTL5, SZT2, TAF10, TAFA2, TAGLN,
TANK, TAS1R1, TAS2R13, TAS2R38, TAS2R43, TAS2R5, TAS2R50, TAS2R9, TBC1D22A, TBC1D29P, TBX22, TBXAS1, TCEAL2, TCF12, TCN1, TCP11, TDO2, TDRD5, TECRL, TENT2, TEX35, TEX55, TFEB, TGOLN2, THEMIS,
THYN1, TIA1, TIFAB, TIMM9, TIPIN, TLN1, TMC5, TMC8, TMCC1, TMCC2, TMED10, TMEM127, TMEM131L, TMEM138, TMEM156, TMEM161B, TMEM164, TMEM167B, TMEM212, TMEM237, TMEM65, TMEM72, TMEM74, TMEM94, TMOD1,
TMOD2, TMPO, TMPRSS11A, TMPRSS11E, TMPRSS15, TNC, TNFAIP6, TNFSF10, TNNT2, TNPO1, TNS2, TOP1, TOX4, TP53RK, TPBG, TPCN2, TPR, TPTE2, TRABD2A, TRAF3IP3, TRAFD1, TRAPPC8, TREML2, TRERF1, TRIM10,
TRIM15, TRIM21, TRIM34, TRIM43B, TRIM44, TRMT112, TRMT2B, TSPAN13, TSPAN31, TSPAN7, TSPO2, TSPOAP1, TSPYL6, TTC9, TUBA1B, TVP23B, TVP23C, TVP23C-CDRT4, TYW2, UBA1, UBE2D1, UBE2E1, UBE2NL, UBE2V2, UBE4A,
UBTD2, UFM1, UGT1A1, UPK1B, UPK3A, UQCC2, UQCRB, USP20, USP44, USP45, USPL1, UTP14A, UTRN, VBP1, VCPIP1, VCX, VCX2, VCX3A, VCX3B, VCY, VCY1B, VN1R10P, VOPP1, VPS26A, VSIG1,
VWC2L, WASF3, WASHC3, WASHC4, WDR41, WDR5B, WDR91, WFDC11, WFDC12, WFDC6, WIPI1, WNT3A, WNT8B, XCR1, XIRP2, XKRX, XPO1, XPO6, XPO7, XRCC6, XRN1, XRN2, YARS1, YLPM1, YTHDC2,
YY1AP1, YY2, ZBTB18, ZBTB20, ZBTB32, ZBTB34, ZDHHC18, ZDHHC23, ZFHX4, ZFPM2, ZHX2, ZMAT3, ZMYM6, ZNF106, ZNF107, ZNF138, ZNF16, ZNF175, ZNF184, ZNF197, ZNF20, ZNF225, ZNF25, ZNF26, ZNF275,
ZNF337, ZNF33A, ZNF33B, ZNF385B, ZNF385D, ZNF391, ZNF407, ZNF416, ZNF419, ZNF428, ZNF43, ZNF430, ZNF440, ZNF441, ZNF442, ZNF443, ZNF45, ZNF454, ZNF483, ZNF497, ZNF532, ZNF546, ZNF563, ZNF564, ZNF565,
ZNF589, ZNF620, ZNF625, ZNF644, ZNF648, ZNF680, ZNF682, ZNF700, ZNF780B, ZNF799, ZNF800, ZNF821, ZNF850, ZNG1A, ZNG1B, ZNG1C, ZNG1E, ZNG1F, ZP3, ZPBP, ZSCAN18, ZSCAN2, ZSCAN25, ZW10
